microRNA set: EDA Signalling in Hair Follicle Development
Species: Mus musculus
Database: miEAA, miRPathDB WikiPathways mature

microRNAs (3):
mmu-miR-29b-1-5p mmu-miR-467e-5p mmu-miR-467h
